abnormal aorta tunica adventitia morphology
Mus musculus, Mouse Genome Informatics, Mammalian Phenotype annotations of single-gene genotypes

any structural anomaly of the outermost layer of the aorta wall, containing connective tissue and collagen and elastic fibers

Identifier: MP:0009871
Synonyms: abnormal aorta adventitia morphology
Parent terms: is a abnormal aorta wall morphology
Child terms with annotated genes: abnormal aorta collagen fibril morphology (3)

Genes whose perturbation gives this phenotype (8):
- Arhgap18 (Rho GTPase activating protein 18): Arhgap18<tm1a(KOMP)Wtsi>/Arhgap18<tm1a(KOMP)Wtsi> PMID:28701309
- Col1a1 (collagen, type I, alpha 1): Col1a1<tm1Bst>/Col1a1<tm1Bst> PMID:14630726
- Fbn1 (fibrillin 1): Fbn1<tm2Rmz>/Fbn1<tm2Rmz> PMID:10097121; Fbn1<Tsk>/Fbn1<+> PMID:1576433
- Klf15 (Kruppel-like transcription factor 15): Klf15<tm1Jain>/Klf15<tm1Jain> PMID:20375365
- Lmna (lamin A): Lmna<tm12Lgf>/Lmna<tm12Lgf> PMID:26999604; Lmna<tm1.1Otin>/Lmna<tm1.1Otin> PMID:29703891
- Mirc33: Mirc33<tm1.1Wtsi>/Mirc33<tm1.1Wtsi> PMID:30346946
- Mus81 (MUS81 structure-specific endonuclease subunit): Mus81<tm1Esse>/Mus81<tm1Esse> PMID:17293478
- Ptgis (prostaglandin I2 (prostacyclin) synthase): Ptgis<tm1Tada>/Ptgis<tm1Tada> PMID:12403673

Further genes annotated to more specific terms (3):
Csf2 Ddr1 Pepd
